Organism: Rattus norvegicus
Source: miEAA, GO Annotations indirect mature

microRNAs (16):
rno-miR-181a-5p, rno-miR-214-3p, rno-miR-203a-3p, rno-miR-206-3p, rno-miR-30c-5p, rno-let-7d-3p, rno-miR-30a-5p, rno-miR-30b-5p, rno-miR-101a-3p, rno-miR-29b-3p, rno-miR-29a-3p, rno-miR-1-3p, rno-miR-200a-3p, rno-miR-34a-5p, rno-miR-503-5p, rno-miR-150-5p

microRNA set: stem cell proliferation (GO:0072089)
